Organism: Homo sapiens
Source: Harmonizome dataset CCLE Cell Line Gene Expression Profiles
Set type: cell line
Association: gene-cell line associations by differential expression of gene across cell lines
Measurement: gene expression by microarray

High expression (516):
ZNF385B KCNJ10 PCDH19 PDE8B CFAP92 BRD7 DNAH9 EMC8 EIF2B3 FGFRL1 TOE1 MUTYH HUNK ERVMER34-1 CHL1-AS2 LRRTM1 FGF3 C9orf72 LOC100129917 NXPH3 PRDX1 WDR3 ARTN MMACHC GDAP2
DMAP1 ACTL9 PSMD7 RBP1 DHODH XXYLT1 PLEKHJ1 COX4I1 AIFM2 GLYR1 KNOP1 RNASEH1 SLC9A2 AKIRIN2 DPH2 GABRA3 KREMEN1 IQCH NKD1 GPR50 VSNL1 SMPX RELL1 EARS2 ATP5ME
MTMR2 ELOB PCGF3 ADRA2C TSPAN11 USP28 EIF2B4 GJB1 NXF1 CDR1 CACNA1E ERI3 GAK AKR1A1 TIMM13 CNTN5 SMYD2 CEP112 TRPM3 CHL1 ENTPD3 NR2E3 SPRY3 PRR22 SEMA3G
EIF2B5 RASL11B KITLG SGTA TMEM175 CXCL14 NUDT16 CHRM3 ATP6V0B CDR2 FAM43A MAPDA PDRG1 SOX14 SCAND1 NUDT16L1 EFCC1 MYH7B WIF1 CNBD2 UTP6 KLHL25 UCK2 HSDL1 GINS2
ANKRD23 MSI2 RERE RASL10B CCDC163 KDM4A SOD1 PIGM CATSPER3 ADIPOQ FGF4 SLC25A48 LINC00597 POLR2C DDX19A TSPAN5 HNRNPAB DLX3 PPIEL BPESC1 PCYT1A TTPA TPD52L1 LSG1 PREB
IPO13 BLTP3B CFAP20 MINAR1 CTLA4 PTPRO CAVIN2 FGF19 DYNC1I1 RNFT2 MRPL3 AKIRIN1 MROH9 NDUFS5 RPL39L GRM8 LOC113230 NOTUM HOXC5 MGAT5 SERPINI1 ISY1 FZD1 PSMD11 C6orf15
CPLX2 TEDC2 MAPRE1 CLEC2L USP10 LSM1 C1orf50 POU5F2 LSM7 WASHC3 ZMPSTE24 TUFM YY2 MUCL1 NFS1 RNF220 ZSWIM5 RBM27 MSRB2 GTF2A2 WDR74 MIAT GALNT10 NMUR2 DCTPP1
TNIP3 REG1A HAS3 RFC4 LHFPL1 DNAJC19 TTC9 MAP10 PIAS4 MRPL22 RAB6A PLPBP GTF2F1 CILK1 SCAF4 DPYSL3 SLC67A2 ASPSCR1 HOMER2 ADAMTS18 RANBP3 CNTN1 NDUFAB1 IL17RD NSMF
LCMT1 LINC00540 CHAF1A AATF TRAPPC4 OR2F2 KCNE3 AXIN2 RAD21-AS1 TMEM25 GOLIM4 TTLL7 CSN1S1 ANKRD39 LINC01549 COPRS CHGB MRPL28 SELE GPRC5B TRAP1 PTPMT1 RNF217 CDC34 ZNF503-AS2
ZNF174 ZNF205 IFT46 ATAD5 SPMIP10 MORC1 SOX2 MLEC SCN5A VGLL4 ODAM ADAM6 LOC100287896 BCS1L NAV2-AS4 SLC8A1 AKR1E2 ADAMTS19 TRIM41 ST3GAL3 DOHH RLF EIF4E2 FOXQ1 CPA2
PPIE KIF2C KRT85 RMND5B UQCC3 UQCC6 TLX3 CMC2 CDC23 GGH SLC1A2 CNOT1 SETD6 SLC37A4 BRF2 LOC100507537 RAB24 UBN1 HDAC8 IGSF8 ADAMTSL2 GFRA3 KEAP1 PTPRD ADCY7
S100A3 EIPR1 FRY-AS1 ZNF77 MAGEA11 CHD4 MOBP CDK8 NLE1 HARS1 ATG101 ASAP1-IT1 GPR155 PAK1 ZNF346 AVIL ZW10 NDUFAF1 ZDHHC9 SPATA6L TADA2A NDUFB10 CCNB2 ERAL1 FGF20
NFYC OIP5 UBE2I SRRM2 PHKG2 TMEM143 STOML3 JPT2 LOC100506172 STOX2 PCDH17 TMEM163 C22orf31 ROMO1 SRP19 TERB2 UROD ESRG MRPS34 LHX1 CIAPIN1 AP3M1 WDR53 ETV2 GOT2
DAZL ADM5 OR10A3 NPRL3 ABCF3 LYPD6 IMPG1 LOC100129935 AMOT COG4 SHH GSX1 UBE2D2 LOC100506797 PENK DBH AP3D1 NMRAL1 LRRC20 ALKBH7 ZWILCH PRDM10-DT UQCRB SLC25A4 VN1R5
MPHOSPH6 NSD1 MFAP1 LOC645321 ANKRD16 RARS2 ETF1 DHX38 PSMD2 DNAJB11 PDHA1 DUS3L LOC100133039 DEFA5 B4GALT2 BOD1 FGFR1 CLEC4C NRCAM TECTA NDUFA2 WDR72 CLIC5 NDUFAF4 MAFG-AS1
PAPSS1 RSPO4 MRPS9 UTP4 KCND2 SAA3P UNC119B ATG4B C8orf33 PIPOX CTNNBL1 PIN1 YJU2 OR7A17 PANK3 SUPT4H1 SHISA9 NDUFS7 USP39 RMDN3 PAGR1 TUBGCP4 CST1 HS3ST4 CEP20
RHBDL3 SMOC2 SEZ6L SLC7A1 MLST8 C11orf65 HMBS CACTIN EEPD1 IGF1 CNNM3 MRPL18 TMPRSS15 EMC4 LUZP4 KARS1 SLC25A14 SP5 MAIP1 AKR1D1 RNF43 MED8 EXO5 OR7C2 NELL2
PARL CLPP ITGB1BP2 CCDC124 TMEM44 ACP1 DHRS11 PSMC3 DCPS FAM241B CD320 DANCR KIF3B TIMM17A HDAC4 MRM1 CTPS1 CCDC24 IL13RA1 TNKS LY6G6D RPL27A MFAP3 TBR1 UPF3B
CA5BP1 SYN2 KCNV1 DKK2 NCAPD3 NSD2 ALG3 TLE6 THYN1 IL22RA2 LOC100506858 SLC7A6OS MBD3 POU3F2 SLC38A7 PDE6B OR12D2 SLC35B1 PGP NDUFS3 NUBP2 NDUFB6 F13A1 SASH1 KIAA1210
CCDC186 ETV3 APCDD1 MSI1 SLC25A10 MARVELD3 CLC SHF C11ORF48 DKC1 ZNF688 UQCR11 KCNA2 PPT1 ADAMTS8 CHST5 IWS1 ACAA2 PRELID1 RIPPLY3 ONECUT1 MFSD2A ADAMTSL1 HDGFL2 CBLIF
TRPM1 FBXO45 DUT PTPRZ1 PPM1L TGS1 DNAJC11 SLC7A6 NPBWR2 SH2B1 FAIM SALL3 DOT1L CPA5 SOX13 MRPL49

Low expression (239):
LOC100507156, LOC145694, MYOM1, ZNF133, MIA2, CDH19, HTR7P1, FBXO33, CSNK1A1, CAMP, TRPV4, LY6G6F, ZNF622, STK4, C1QA, RPGR, RPH3A, KCNJ9, SPATA31G1, LOC100505658, SLC22A2, LOC284294, SLC38A9, EPS15, RNF126P1,
BRS3, DNAJC5, LURAP1, CHCT1, ANKRD53, AIM2, SNX5, STXBP5L, STAT4, ST6GALNAC6, PCDHAC2, CIMIP6, DNAAF11, CDHR2, PDCD1LG2, ZCCHC3, TAOK3, PTPRT, OSBPL7, XRN2, NAB2, DSTNP2, SHISAL2A, STAT6, PHKA1-AS1,
LMX1B, PYGB, OPTC, KLF6, TBC1D2B, OTULIN, XIRP1, GZF1, ELL, PNPLA8, ARFGEF2, SIRT4, NTS, S100A1, STX12, MYH6, ALX1, EPHB6, PTPN1, IL4R, ZHX3, SLK, DCDC2B, LCE2B, CSRNP1,
AIFM3, WHR1, TSC22D4, HIBADH, BPIFA2, DKKL1, LCOR, ABCG4, LINC01550, SPMIP8, LOC100506368, RNASE3, SESN2, H1-9P, RFX2, LILRA3, ALOX5, FCER2, CD1B, ZBTB21, SPATA31E1, OPN4, SLC25A40, VWCE, NFATC2,
LHFPL5, MARCHF6, SAMD15, MMEL1, BMP10, LRGUK, NEK6, RIBC1, TMEM130, H2BC17, CUBN, CHPF2, CDH10, SLC9A8, NLRP10, MMP20, NATD1, RALGAPA2, UBA52, TMSB4Y, ZNF337, ACOT12, COL9A1, EPPIN, AHSG,
SPACA6, PYROXD2, DEFB124, TMPRSS11E, MAP3K14, PITPNM1, RASA3, CAPN14, C2CD4B, LOC100505635, OBP2B, APOH, KIAA1328, AKNA, STPG3, IMMP2L, BATF2, MAU2, SEC23A, SULT1C2, LINC02078, PP2D1, IFNA5, WWTR1-AS1, LOC339298,
TLR5, TMEM266, CEACAM21, TMEM60, ARHGAP28, ZNFX1, CIMIP1, WDR44, TMEM250, LOC100128840, JUNB, APOLD1, H1-1, FXYD7, SLC66A3, CDH18, ZNF385D, LYST, COPB1, SLC15A4, CRHR2, MRFAP1L1, LOC100268168, CSMD1, DNAI3,
MYL2, OR10H2, LOC100506459, DSCAML1, LOC283856, DKFZp434L192, ARHGAP23, OPRPN, PCDHA5, NUP210P1, LOC253044, CSF1R, DEPP1, CETP, GET1, PPM1F, ARAP1, FOSL2, POU6F2, BASP1-AS1, NEURL2, LRRIQ3, IKBKB, SMPDL3B, CITED2,
HS3ST6, CASD1, LOC155060, TAPBP, LRRFIP1, SCGB1C1, GATAD2A, STPG1, DLC1, SYT9, PPP1R15A, FAM181A, IGFL1, PKD1L1-AS1, CPLX3, MYL12B, YWHAB, PCP4, DENND6B, SPATA2, LINC00486, DNMBP, PLEKHA8, SCUBE1, DGCR11,
CPZ, RNMT, BORCS8, SH3BGRL3, SPESP1, ZSCAN2, HMCN2, RAB5B, BET1, KCNC3, MAP4, LOC100130548, CSN3, SYNE3

Gene list: NCIH520
